Organism: Drosophila melanogaster
Source: Alliance of Genome Resources curated wild-type expression (part 2 of 3)

Genes expressed here, continued:
- cwo: (day 7 of adulthood, mass spec); (day 5 of adulthood, mass spec)
- Sptz: (day 5 of adulthood, mass spec); (day 7 of adulthood, mass spec)
- Afg3l2: (day 5 of adulthood, mass spec); (day 7 of adulthood, mass spec)
- Pura: (day 5 of adulthood, mass spec); (day 7 of adulthood, mass spec)
- Prosalpha3T: (spermatogenesis, in situ reporter) PMID:12421421
- Elba2: (day 5 of adulthood, mass spec); (day 7 of adulthood, mass spec)
- Vha68-2: (day 5 of adulthood, mass spec); (day 7 of adulthood, mass spec)
- wake: (day 7 of adulthood, mass spec); (day 5 of adulthood, mass spec)
- CG30259: (day 7 of adulthood, mass spec); (day 5 of adulthood, mass spec)
- Ir94b: (day 5 of adulthood, mass spec); (day 7 of adulthood, mass spec)
- CG7896: (day 5 of adulthood, mass spec); (day 7 of adulthood, mass spec)
- neb: (day 5 of adulthood, mass spec); (day 7 of adulthood, mass spec)
- CG10510: (day 7 of adulthood, mass spec); (day 5 of adulthood, mass spec)
- bark: (day 5 of adulthood, mass spec); (day 7 of adulthood, mass spec)
- mmm: (day 5 of adulthood, mass spec); (day 7 of adulthood, mass spec)
- Porin2: (day 5 of adulthood, mass spec); (day 7 of adulthood, mass spec)
- Spn: (day 5 of adulthood, mass spec); (day 7 of adulthood, mass spec)
- CG3942: (day 7 of adulthood, mass spec); (day 5 of adulthood, mass spec)
- CG42784: (day 5 of adulthood, mass spec); (day 7 of adulthood, mass spec)
- Spc105R: (day 7 of adulthood, mass spec); (day 5 of adulthood, mass spec)
- CG5390: (day 5 of adulthood, mass spec); (day 7 of adulthood, mass spec)
- XNP: (day 5 of adulthood, mass spec); (day 7 of adulthood, mass spec)
- Dgk: (day 5 of adulthood, mass spec); (day 7 of adulthood, mass spec)
- CG1146: (day 7 of adulthood, mass spec); (day 5 of adulthood, mass spec)
- CG9003: (day 7 of adulthood, mass spec); (day 5 of adulthood, mass spec)
- Hers: (day 5 of adulthood, mass spec); (day 7 of adulthood, mass spec)
- a: (day 5 of adulthood, mass spec); (day 7 of adulthood, mass spec)
- CG17633: (day 7 of adulthood, mass spec); (day 5 of adulthood, mass spec)
- Kank: (day 7 of adulthood, mass spec); (day 5 of adulthood, mass spec)
- Myo10A (Myosin 10A): (day 5 of adulthood, mass spec); (day 7 of adulthood, mass spec)
- CG31161: (day 7 of adulthood, mass spec); (day 5 of adulthood, mass spec)
- CG42635: (day 7 of adulthood, mass spec); (day 5 of adulthood, mass spec)
- msps: (day 5 of adulthood, mass spec); (day 7 of adulthood, mass spec)
- Lhr: (day 7 of adulthood, mass spec); (day 5 of adulthood, mass spec)
- Setd3: (day 7 of adulthood, mass spec); (day 5 of adulthood, mass spec)
- ATPsynD (ATP synthase, subunit D): (day 5 of adulthood, mass spec); (day 7 of adulthood, mass spec)
- CG6209 (uncharacterized protein): (day 7 of adulthood, mass spec); (day 5 of adulthood, mass spec)
- asp: (day 5 of adulthood, mass spec); (day 7 of adulthood, mass spec)
- can: (day 5 of adulthood, mass spec); (day 7 of adulthood, mass spec)
- FASN3: (day 5 of adulthood, mass spec); (day 7 of adulthood, mass spec)
- CG16758: (day 5 of adulthood, mass spec); (day 7 of adulthood, mass spec)
- axo: (day 7 of adulthood, mass spec); (day 5 of adulthood, mass spec)
- Vps4: (day 7 of adulthood, mass spec); (day 5 of adulthood, mass spec)
- Doa: (day 7 of adulthood, mass spec); (day 5 of adulthood, mass spec)
- Nab2: (day 5 of adulthood, mass spec); (day 7 of adulthood, mass spec)
- PLCXD: (day 5 of adulthood, mass spec); (day 7 of adulthood, mass spec)
- eEF2: (day 7 of adulthood, mass spec); (day 5 of adulthood, mass spec)
- tnc: (day 5 of adulthood, mass spec); (day 7 of adulthood, mass spec)
- muc: (day 5 of adulthood, mass spec); (day 7 of adulthood, mass spec)
- Ant2: (day 5 of adulthood, mass spec); (day 7 of adulthood, mass spec)
- slo: (day 5 of adulthood, mass spec); (day 7 of adulthood, mass spec)
- Pgm2a: (day 5 of adulthood, mass spec); (day 7 of adulthood, mass spec)
- sip1: (day 5 of adulthood, mass spec); (day 7 of adulthood, mass spec)
- Cubn: (day 7 of adulthood, mass spec); (day 5 of adulthood, mass spec)
- CG6052: (day 5 of adulthood, mass spec); (day 7 of adulthood, mass spec)
- hob: (day 7 of adulthood, mass spec); (day 5 of adulthood, mass spec)
- Cda5: (day 7 of adulthood, mass spec); (day 5 of adulthood, mass spec)
- CG5376: (day 5 of adulthood, mass spec); (day 7 of adulthood, mass spec)
- Magi: (day 7 of adulthood, mass spec); (day 5 of adulthood, mass spec)
- ND-51L2: (day 5 of adulthood, mass spec); (day 7 of adulthood, mass spec)
- CG2127: (day 7 of adulthood, mass spec); (day 5 of adulthood, mass spec)
- Lmpt: (day 5 of adulthood, mass spec); (day 7 of adulthood, mass spec)
- Nipped-A: (day 5 of adulthood, mass spec); (day 7 of adulthood, mass spec)
- CG44085: (day 5 of adulthood, mass spec); (day 7 of adulthood, mass spec)
- sls: (day 7 of adulthood, mass spec); (day 5 of adulthood, mass spec)
- CG8611: (day 5 of adulthood, mass spec); (day 7 of adulthood, mass spec)
- AGO3: (day 5 of adulthood, mass spec); (day 7 of adulthood, mass spec)
- CG13501: (day 7 of adulthood, mass spec); (day 5 of adulthood, mass spec)
- CG42399: (day 5 of adulthood, mass spec); (day 7 of adulthood, mass spec)
- ash1: (day 7 of adulthood, mass spec); (day 5 of adulthood, mass spec)
- CG15892: (day 5 of adulthood, mass spec); (day 7 of adulthood, mass spec)
- dop: (day 5 of adulthood, mass spec); (day 7 of adulthood, mass spec)
- r: (day 5 of adulthood, mass spec); (day 7 of adulthood, mass spec)
- Dyb: (day 7 of adulthood, mass spec); (day 5 of adulthood, mass spec)
- CG32756: (day 7 of adulthood, mass spec); (day 5 of adulthood, mass spec)
- CG3568: (day 7 of adulthood, mass spec); (day 5 of adulthood, mass spec)
- CG10749: (day 7 of adulthood, mass spec); (day 5 of adulthood, mass spec)
- Dhc62B: (day 5 of adulthood, mass spec); (day 7 of adulthood, mass spec)
- CG4393: (day 7 of adulthood, mass spec); (day 5 of adulthood, mass spec)
- Pfk: (day 7 of adulthood, mass spec); (day 5 of adulthood, mass spec)
- Rich: (day 5 of adulthood, mass spec); (day 7 of adulthood, mass spec)
- ATPsynG: (day 5 of adulthood, mass spec); (day 7 of adulthood, mass spec)
- CG4836: (day 7 of adulthood, mass spec); (day 5 of adulthood, mass spec)
- Pgi: (day 7 of adulthood, mass spec); (day 5 of adulthood, mass spec)
- S-Lap4: (day 7 of adulthood, mass spec); (day 5 of adulthood, mass spec)
- Mst84B: (day 7 of adulthood, mass spec); (day 5 of adulthood, mass spec)
- shtd (shattered): (day 7 of adulthood, mass spec); (day 5 of adulthood, mass spec)
- RhoGAP15B (Rho GTPase activating protein at 15B): (day 5 of adulthood, mass spec); (day 7 of adulthood, mass spec)
- Act87E: (day 7 of adulthood, mass spec); (day 5 of adulthood, mass spec)
- Akr1B: (day 7 of adulthood, mass spec); (day 5 of adulthood, mass spec)
- SMC5: (day 5 of adulthood, mass spec); (day 7 of adulthood, mass spec)
- Fmr1: (day 5 of adulthood, mass spec); (day 7 of adulthood, mass spec)
- enok: (day 7 of adulthood, mass spec); (day 5 of adulthood, mass spec)
- CG18336: (day 7 of adulthood, mass spec); (day 5 of adulthood, mass spec)
- Hex-C: (day 7 of adulthood, mass spec); (day 5 of adulthood, mass spec)
- Dhc98D: (day 5 of adulthood, mass spec); (day 7 of adulthood, mass spec)
- CG5435: (day 7 of adulthood, mass spec); (day 5 of adulthood, mass spec)
- side-III: (day 5 of adulthood, mass spec); (day 7 of adulthood, mass spec)
- Veneno (veneno): (day 5 of adulthood, mass spec); (day 7 of adulthood, mass spec)
- sano: (day 7 of adulthood, mass spec); (day 5 of adulthood, mass spec)
- Not1: (day 7 of adulthood, mass spec); (day 5 of adulthood, mass spec)
- CG31706: (day 7 of adulthood, mass spec); (day 5 of adulthood, mass spec)
- CG14102: (day 7 of adulthood, mass spec); (day 5 of adulthood, mass spec)
- Rsph9: (day 7 of adulthood, mass spec); (day 5 of adulthood, mass spec)
- dj: (day 7 of adulthood, mass spec); (day 5 of adulthood, mass spec)
- CG9961: (day 5 of adulthood, mass spec); (day 7 of adulthood, mass spec)
- GILT3: (day 5 of adulthood, mass spec); (day 7 of adulthood, mass spec)
- ProtA: (day 5 of adulthood, mass spec); (day 7 of adulthood, mass spec)
- Ank2 (Ankyrin 2): (day 5 of adulthood, mass spec); (day 7 of adulthood, mass spec)
- CG7514: (day 5 of adulthood, mass spec); (day 7 of adulthood, mass spec)
- CG1677: (day 7 of adulthood, mass spec); (day 5 of adulthood, mass spec)
- mRpS22: (day 7 of adulthood, mass spec); (day 5 of adulthood, mass spec)
- CG14262: (day 7 of adulthood, mass spec); (day 5 of adulthood, mass spec)
- ms(2)29F: (adult stage, in situ reporter) PMID:22543869
- CG3213: (day 7 of adulthood, mass spec); (day 5 of adulthood, mass spec)
- eIF4E5: (adult stage, RNA in situ) PMID:36695474; (spermatogenesis, RNA in situ) PMID:36695474
- Np: (day 7 of adulthood, mass spec); (day 5 of adulthood, mass spec)
- Pkd2: (adult stage, immunohistochemistry) PMID:21625494; (day 5 of adulthood, mass spec); 1 more
- Nup205: (day 5 of adulthood, mass spec); (day 7 of adulthood, mass spec)
- CG13793: (day 5 of adulthood, mass spec); (day 7 of adulthood, mass spec)
- cher: (day 7 of adulthood, mass spec); (day 5 of adulthood, mass spec)
- CG46491: (day 5 of adulthood, mass spec); (day 7 of adulthood, mass spec)
- Liprin-alpha: (day 7 of adulthood, mass spec); (day 5 of adulthood, mass spec)
- CG32572: (day 7 of adulthood, mass spec); (day 5 of adulthood, mass spec)
- cbt: (day 5 of adulthood, mass spec); (day 7 of adulthood, mass spec)
- Chd1: (day 7 of adulthood, mass spec); (day 5 of adulthood, mass spec)
- CG30278: (day 5 of adulthood, mass spec); (day 7 of adulthood, mass spec)
- CG18302: (day 5 of adulthood, mass spec); (day 7 of adulthood, mass spec)
- CG7024: (day 5 of adulthood, mass spec); (day 7 of adulthood, mass spec)
- RPA1: (day 5 of adulthood, mass spec); (day 7 of adulthood, mass spec)
- Act79B: (day 7 of adulthood, mass spec); (day 5 of adulthood, mass spec)
- CG16739: (day 5 of adulthood, mass spec); (day 7 of adulthood, mass spec)
- Dip-B: (day 7 of adulthood, mass spec); (day 5 of adulthood, mass spec)
- PolQ: (day 7 of adulthood, mass spec); (day 5 of adulthood, mass spec)
- Nep3: (day 5 of adulthood, mass spec); (day 7 of adulthood, mass spec)
- Vha26: (day 7 of adulthood, mass spec); (day 5 of adulthood, mass spec)
- CG14448: (day 5 of adulthood, mass spec); (day 7 of adulthood, mass spec)
- hlk: (day 5 of adulthood, mass spec); (day 7 of adulthood, mass spec)
- Gagr: (day 7 of adulthood, mass spec); (day 5 of adulthood, mass spec)
- Egfr (Epidermal growth factor receptor): (day 7 of adulthood, mass spec); (day 5 of adulthood, mass spec)
- Yp3: (day 5 of adulthood, mass spec); (day 7 of adulthood, mass spec)
- CG11122: (day 7 of adulthood, mass spec); (day 5 of adulthood, mass spec)
- kst: (day 5 of adulthood, mass spec); (day 7 of adulthood, mass spec)
- wts: (day 5 of adulthood, mass spec); (day 7 of adulthood, mass spec)
- CG42816: (day 5 of adulthood, mass spec); (day 7 of adulthood, mass spec)
- CG42327: (day 7 of adulthood, mass spec); (day 5 of adulthood, mass spec)
- Hsp70Bb: (day 7 of adulthood, mass spec); (day 5 of adulthood, mass spec)
- slam: (day 7 of adulthood, mass spec); (day 5 of adulthood, mass spec)
- Vha68-1: (day 5 of adulthood, mass spec); (day 7 of adulthood, mass spec)
- Dscam3 (Down syndrome cell adhesion molecule 3): (day 5 of adulthood, mass spec); (day 7 of adulthood, mass spec)
- CG4927: (day 5 of adulthood, mass spec); (day 7 of adulthood, mass spec)
- Cyp6d4 (Cytochrome P450 6d4): (day 5 of adulthood, mass spec); (day 7 of adulthood, mass spec)
- chif: (day 7 of adulthood, mass spec); (day 5 of adulthood, mass spec)
- Zir: (day 7 of adulthood, mass spec); (day 5 of adulthood, mass spec)
- CG32533: (day 7 of adulthood, mass spec); (day 5 of adulthood, mass spec)
- east: (day 7 of adulthood, mass spec); (day 5 of adulthood, mass spec)
- Nna1: (day 5 of adulthood, mass spec); (day 7 of adulthood, mass spec)
- Pif1A: (day 5 of adulthood, mass spec); (day 7 of adulthood, mass spec)
- Osi22: (day 7 of adulthood, mass spec); (day 5 of adulthood, mass spec)
- trio: (day 7 of adulthood, mass spec); (day 5 of adulthood, mass spec)
- eIF4G1: (day 7 of adulthood, mass spec); (day 5 of adulthood, mass spec)
- His3.3A: (day 5 of adulthood, mass spec); (day 7 of adulthood, mass spec)
- tai: (day 7 of adulthood, mass spec); (day 5 of adulthood, mass spec)
- apolpp: (day 5 of adulthood, mass spec); (day 7 of adulthood, mass spec)
- Aldh: (day 5 of adulthood, mass spec); (day 7 of adulthood, mass spec)
- PIG-S: (day 5 of adulthood, mass spec); (day 7 of adulthood, mass spec)
- CG10589: (day 7 of adulthood, mass spec); (day 5 of adulthood, mass spec)
- BoYb: (day 5 of adulthood, mass spec); (day 7 of adulthood, mass spec)
- rhea: (day 7 of adulthood, mass spec); (day 5 of adulthood, mass spec)
- dlt: (day 5 of adulthood, mass spec); (day 7 of adulthood, mass spec)
- Nup153: (day 5 of adulthood, mass spec); (day 7 of adulthood, mass spec)
- Mi-2: (day 5 of adulthood, mass spec); (day 7 of adulthood, mass spec)
- Gyg: (day 7 of adulthood, mass spec); (day 5 of adulthood, mass spec)
- Prtl99C: (adult stage, in situ reporter) PMID:26673329
- betaTub85D: (day 5 of adulthood, mass spec); (day 7 of adulthood, mass spec)
- Ir7c: (day 7 of adulthood, mass spec); (day 5 of adulthood, mass spec)
- ND-ACP (NADH dehydrogenase (ubiquinone) acyl carrier protein): (day 7 of adulthood, mass spec); (day 5 of adulthood, mass spec)
- mus81: (day 5 of adulthood, mass spec); (day 7 of adulthood, mass spec)
- AsnS: (day 7 of adulthood, mass spec); (day 5 of adulthood, mass spec)
- Rbf: (day 5 of adulthood, mass spec); (day 7 of adulthood, mass spec)
- CG4586: (day 7 of adulthood, mass spec); (day 5 of adulthood, mass spec)
- Menl-2: (day 5 of adulthood, mass spec); (day 7 of adulthood, mass spec)
- CG30350: (day 5 of adulthood, mass spec); (day 7 of adulthood, mass spec)
- Rcd7: (day 5 of adulthood, mass spec); (day 7 of adulthood, mass spec)
- CG3345: (day 7 of adulthood, mass spec); (day 5 of adulthood, mass spec)
- CG12229: (day 5 of adulthood, mass spec); (day 7 of adulthood, mass spec)
- CG10550: (day 7 of adulthood, mass spec); (day 5 of adulthood, mass spec)
- Mst98Ca: (day 7 of adulthood, mass spec); (day 5 of adulthood, mass spec)
- Sos: (day 7 of adulthood, mass spec); (day 5 of adulthood, mass spec)
- CG16984: (day 7 of adulthood, mass spec); (day 5 of adulthood, mass spec)
- Atg7: (day 5 of adulthood, mass spec); (day 7 of adulthood, mass spec)
- DNAlig4: (day 5 of adulthood, mass spec); (day 7 of adulthood, mass spec)
- CG1632: (day 7 of adulthood, mass spec); (day 5 of adulthood, mass spec)
- kto: (day 7 of adulthood, mass spec); (day 5 of adulthood, mass spec)
- Mgtor: (day 7 of adulthood, mass spec); (day 5 of adulthood, mass spec)
- Spn43Ab: (day 5 of adulthood, mass spec); (day 7 of adulthood, mass spec)
- Polr3D: (day 7 of adulthood, mass spec); (day 5 of adulthood, mass spec)
- mahj: (day 7 of adulthood, mass spec); (day 5 of adulthood, mass spec)
- CG8326: (day 7 of adulthood, mass spec); (day 5 of adulthood, mass spec)
- Vha36-1: (day 5 of adulthood, mass spec); (day 7 of adulthood, mass spec)
- CG9130: (day 7 of adulthood, mass spec); (day 5 of adulthood, mass spec)
- Tmtc2: (day 5 of adulthood, mass spec); (day 7 of adulthood, mass spec)
- Adgf-A2: (adult stage, immunohistochemistry) PMID:10967093; (spermatogenesis, immunohistochemistry) PMID:10967093
- Ziz: (day 7 of adulthood, mass spec); (day 5 of adulthood, mass spec)
- Rabex-5: (day 5 of adulthood, mass spec); (day 7 of adulthood, mass spec)
- Pih1D1: (day 7 of adulthood, mass spec); (day 5 of adulthood, mass spec)
- Cyp313a2: (day 5 of adulthood, mass spec); (day 7 of adulthood, mass spec)
- Argk2: (day 5 of adulthood, mass spec); (day 7 of adulthood, mass spec)
- Wdr62: (day 5 of adulthood, mass spec); (day 7 of adulthood, mass spec)
- Ak1: (day 5 of adulthood, mass spec); (day 7 of adulthood, mass spec)
- Skp2: (day 5 of adulthood, mass spec); (day 7 of adulthood, mass spec)
- wam: (day 5 of adulthood, mass spec); (day 7 of adulthood, mass spec)
- CG8677 (uncharacterized protein): (day 5 of adulthood, mass spec); (day 7 of adulthood, mass spec)
- CG18662: (day 5 of adulthood, mass spec); (day 7 of adulthood, mass spec)
- lva: (day 5 of adulthood, mass spec); (day 7 of adulthood, mass spec)
- poe: (day 7 of adulthood, mass spec); (day 5 of adulthood, mass spec)
- CG31974: (day 5 of adulthood, mass spec); (day 7 of adulthood, mass spec)
- psidin (phagocyte signaling impaired): (day 5 of adulthood, mass spec); (day 7 of adulthood, mass spec)
- tou: (day 5 of adulthood, mass spec); (day 7 of adulthood, mass spec)
- heph: (day 5 of adulthood, mass spec); (day 7 of adulthood, mass spec)
- Rcd-1r: (adult stage, in situ reporter) PMID:22543869; (adult stage, RT-PCR) PMID:22543869
- CG8818: (day 5 of adulthood, mass spec); (day 7 of adulthood, mass spec)
- CG10631: (day 7 of adulthood, mass spec); (day 5 of adulthood, mass spec)
- Sidpn: (day 7 of adulthood, mass spec); (day 5 of adulthood, mass spec)
- CG32026: (day 5 of adulthood, mass spec); (day 7 of adulthood, mass spec)
- sov: (day 7 of adulthood, mass spec); (day 5 of adulthood, mass spec)
- Spn47C: (day 7 of adulthood, mass spec); (day 5 of adulthood, mass spec)
- CG17211 (uncharacterized protein): (day 7 of adulthood, mass spec); (day 5 of adulthood, mass spec)
- Pde9: (day 7 of adulthood, mass spec); (day 5 of adulthood, mass spec)
- COX5A: (day 7 of adulthood, mass spec); (day 5 of adulthood, mass spec)
- Mcm5: (day 7 of adulthood, mass spec); (day 5 of adulthood, mass spec)
- Lgr4: (day 7 of adulthood, mass spec); (day 5 of adulthood, mass spec)
- CG43066: (day 7 of adulthood, mass spec); (day 5 of adulthood, mass spec)
- jar: (day 5 of adulthood, mass spec); (day 7 of adulthood, mass spec)
- Tdc1: (day 5 of adulthood, mass spec); (day 7 of adulthood, mass spec)
- rngo: (day 5 of adulthood, mass spec); (day 7 of adulthood, mass spec)
- ATPsynCF6: (day 5 of adulthood, mass spec); (day 7 of adulthood, mass spec)
- CG10801: (day 5 of adulthood, mass spec); (day 7 of adulthood, mass spec)
- HnRNP-K: (day 7 of adulthood, mass spec); (day 5 of adulthood, mass spec)
- ATPsyngamma: (day 7 of adulthood, mass spec); (day 5 of adulthood, mass spec)
- robl62A: (spermatogenesis, RNA in situ) PMID:19755484; (adult stage, RNA in situ) PMID:19755484
- Balat: (day 5 of adulthood, mass spec); (day 7 of adulthood, mass spec)
- Rpi: (day 7 of adulthood, mass spec); (day 5 of adulthood, mass spec)
- Efhc1.1: (day 5 of adulthood, mass spec); (day 7 of adulthood, mass spec)
- CRAT: (day 7 of adulthood, mass spec); (day 5 of adulthood, mass spec)
- Oseg2: (day 7 of adulthood, mass spec); (day 5 of adulthood, mass spec)
- CG34425: (day 7 of adulthood, mass spec); (day 5 of adulthood, mass spec)
- ND-19: (day 5 of adulthood, mass spec); (day 7 of adulthood, mass spec)
- CG33143: (day 5 of adulthood, mass spec); (day 7 of adulthood, mass spec)
- kis: (day 5 of adulthood, mass spec); (day 7 of adulthood, mass spec)
- ddbt: (adult stage, in situ reporter) PMID:27029731
- btsz: (day 5 of adulthood, mass spec); (day 7 of adulthood, mass spec)
- PQBP1: (day 7 of adulthood, mass spec); (day 5 of adulthood, mass spec)
- CG32269 (uncharacterized protein): (day 5 of adulthood, mass spec); (day 7 of adulthood, mass spec)
- Gyc76C: (day 7 of adulthood, mass spec); (day 5 of adulthood, mass spec)
- Su(var)2-HP2 (Su(var)2-HP2): (day 5 of adulthood, mass spec); (day 7 of adulthood, mass spec)
- ana3: (day 5 of adulthood, mass spec); (day 7 of adulthood, mass spec)
- Rab19: (day 5 of adulthood, mass spec); (day 7 of adulthood, mass spec)
- CG4199: (day 5 of adulthood, mass spec); (day 7 of adulthood, mass spec)
- Jasper (JIL-1 anchoring and stabilizing protein): (day 5 of adulthood, mass spec); (day 7 of adulthood, mass spec)
- Rai1: (day 7 of adulthood, mass spec); (day 5 of adulthood, mass spec)
- Vps45 (Vacuolar protein sorting 45): (day 5 of adulthood, mass spec); (day 7 of adulthood, mass spec)
- Brr2: (day 7 of adulthood, mass spec); (day 5 of adulthood, mass spec)
- CG32182: (day 7 of adulthood, mass spec); (day 5 of adulthood, mass spec)
- Dscam2 (Down syndrome cell adhesion molecule 2): (day 7 of adulthood, mass spec); (day 5 of adulthood, mass spec)
- CG15712: (day 5 of adulthood, mass spec); (day 7 of adulthood, mass spec)
- CG5565: (day 7 of adulthood, mass spec); (day 5 of adulthood, mass spec)
- CG4709: (day 7 of adulthood, mass spec); (day 5 of adulthood, mass spec)
- Brd8: (day 7 of adulthood, mass spec); (day 5 of adulthood, mass spec)
- CG14282 (uncharacterized protein): (day 5 of adulthood, mass spec); (day 7 of adulthood, mass spec)
- Mst98Cb: (day 5 of adulthood, mass spec); (day 7 of adulthood, mass spec)
- Khc-73: (day 5 of adulthood, mass spec); (day 7 of adulthood, mass spec)
- Lsp1beta: (day 5 of adulthood, mass spec); (day 7 of adulthood, mass spec)
- Pp1-87B: (day 5 of adulthood, mass spec); (day 7 of adulthood, mass spec)
- CG7239: (day 7 of adulthood, mass spec); (day 5 of adulthood, mass spec)
- ATPsynB: (day 7 of adulthood, mass spec); (day 5 of adulthood, mass spec)
- Pfdn2: (day 7 of adulthood, mass spec); (day 5 of adulthood, mass spec)
- G9a: (day 7 of adulthood, mass spec); (day 5 of adulthood, mass spec)
- CG34417: (day 5 of adulthood, mass spec); (day 7 of adulthood, mass spec)
- CG11275: (day 5 of adulthood, mass spec); (day 7 of adulthood, mass spec)
- ProtB: (day 5 of adulthood, mass spec); (day 7 of adulthood, mass spec)
- Lrrk: (day 5 of adulthood, mass spec); (day 7 of adulthood, mass spec)
- CG5849: (day 5 of adulthood, mass spec); (day 7 of adulthood, mass spec)
- Chi: (day 7 of adulthood, mass spec); (day 5 of adulthood, mass spec)
- CG6834: (day 7 of adulthood, mass spec); (day 5 of adulthood, mass spec)
- osy: (day 5 of adulthood, mass spec); (day 7 of adulthood, mass spec)
- unc-13: (day 7 of adulthood, mass spec); (day 5 of adulthood, mass spec)
- Hsp70Ba: (day 5 of adulthood, mass spec); (day 7 of adulthood, mass spec)
- Cyt-c-d: (day 5 of adulthood, mass spec); (day 7 of adulthood, mass spec)
- Ttc7: (day 5 of adulthood, mass spec); (day 7 of adulthood, mass spec)
- CG3308: (day 5 of adulthood, mass spec); (day 7 of adulthood, mass spec)
- loopin-1: (day 7 of adulthood, mass spec); (day 5 of adulthood, mass spec)
- Ald1: (day 7 of adulthood, mass spec); (day 5 of adulthood, mass spec)
- Imp: (day 5 of adulthood, mass spec); (day 7 of adulthood, mass spec)
- PolZ1: (day 5 of adulthood, mass spec); (day 7 of adulthood, mass spec)
- eIF3c: (day 5 of adulthood, mass spec); (day 7 of adulthood, mass spec)
- Rsbp15: (day 7 of adulthood, mass spec); (day 5 of adulthood, mass spec)
- UQCR-Q: (day 5 of adulthood, mass spec); (day 7 of adulthood, mass spec)
- Ogdh: (day 5 of adulthood, mass spec); (day 7 of adulthood, mass spec)
- CG4686: (day 5 of adulthood, mass spec); (day 7 of adulthood, mass spec)
- CG8526: (day 5 of adulthood, mass spec); (day 7 of adulthood, mass spec)
- kcc: (day 5 of adulthood, mass spec); (day 7 of adulthood, mass spec)
- ry (rosy): (day 5 of adulthood, mass spec); (day 7 of adulthood, mass spec)
- Cals: (day 5 of adulthood, mass spec); (day 7 of adulthood, mass spec)
- CG5002: (day 7 of adulthood, mass spec); (day 5 of adulthood, mass spec)
- CG10841: (day 7 of adulthood, mass spec); (day 5 of adulthood, mass spec)
- jv: (day 5 of adulthood, mass spec); (day 7 of adulthood, mass spec)
- SmydA-8: (day 5 of adulthood, mass spec); (day 7 of adulthood, mass spec)
- ZAP3: (day 7 of adulthood, mass spec); (day 5 of adulthood, mass spec)
- CG11964: (day 7 of adulthood, mass spec); (day 5 of adulthood, mass spec)
- regucalcin: (day 7 of adulthood, mass spec); (day 5 of adulthood, mass spec)
- CG8419: (day 5 of adulthood, mass spec); (day 7 of adulthood, mass spec)
- c(3)G: (day 5 of adulthood, mass spec); (day 7 of adulthood, mass spec)
- Edem1: (day 5 of adulthood, mass spec); (day 7 of adulthood, mass spec)
- ND-B17.2: (day 7 of adulthood, mass spec); (day 5 of adulthood, mass spec)
- CG8728: (day 7 of adulthood, mass spec); (day 5 of adulthood, mass spec)
- CG8701: (day 7 of adulthood, mass spec); (day 5 of adulthood, mass spec)
- CG34107: (day 5 of adulthood, mass spec); (day 7 of adulthood, mass spec)
- Mitofilin: (day 7 of adulthood, mass spec); (day 5 of adulthood, mass spec)
- Rab14: (day 5 of adulthood, mass spec); (day 7 of adulthood, mass spec)
- Dscam1: (day 5 of adulthood, mass spec); (day 7 of adulthood, mass spec)
- Act42A (Actin 42A): (day 5 of adulthood, mass spec); (day 7 of adulthood, mass spec)
- Fibp: (day 7 of adulthood, mass spec); (day 5 of adulthood, mass spec)
- ATPsynGL: (day 7 of adulthood, mass spec); (day 5 of adulthood, mass spec)
- Slik: (day 7 of adulthood, mass spec); (day 5 of adulthood, mass spec)
- dikar: (day 7 of adulthood, mass spec); (day 5 of adulthood, mass spec)
- Nipped-B: (day 7 of adulthood, mass spec); (day 5 of adulthood, mass spec)
- CG32436: (day 5 of adulthood, mass spec); (day 7 of adulthood, mass spec)
- P5CDh1: (day 5 of adulthood, mass spec); (day 7 of adulthood, mass spec)
- CG5103: (day 5 of adulthood, mass spec); (day 7 of adulthood, mass spec)
- CG12020: (day 7 of adulthood, mass spec); (day 5 of adulthood, mass spec)
- osp: (day 5 of adulthood, mass spec); (day 7 of adulthood, mass spec)
- ND-51L1: (day 7 of adulthood, mass spec); (day 5 of adulthood, mass spec)
- rdgA: (day 7 of adulthood, mass spec); (day 5 of adulthood, mass spec)
- Mlc-c: (day 7 of adulthood, mass spec); (day 5 of adulthood, mass spec)
- CG32832: (day 5 of adulthood, mass spec); (day 7 of adulthood, mass spec)
- gek: (day 7 of adulthood, mass spec); (day 5 of adulthood, mass spec)
- CG6230: (day 5 of adulthood, mass spec); (day 7 of adulthood, mass spec)
- Cog3: (day 5 of adulthood, mass spec); (day 7 of adulthood, mass spec)
- CG1387: (day 5 of adulthood, mass spec); (day 7 of adulthood, mass spec)
- Ptp69D: (day 5 of adulthood, mass spec); (day 7 of adulthood, mass spec)
- Jhbp5: (day 5 of adulthood, mass spec); (day 7 of adulthood, mass spec)
- Dcr-1: (day 5 of adulthood, mass spec); (day 7 of adulthood, mass spec)
- Gas8: (day 7 of adulthood, mass spec); (day 5 of adulthood, mass spec)
- CG9674: (day 7 of adulthood, mass spec); (day 5 of adulthood, mass spec)
- ms(3)76Cc: (day 7 of adulthood, mass spec); (day 5 of adulthood, mass spec)
- AsnRS: (day 7 of adulthood, mass spec); (day 5 of adulthood, mass spec)
- CG3483: (day 5 of adulthood, mass spec); (day 7 of adulthood, mass spec)
- RpL9: (day 7 of adulthood, mass spec); (day 5 of adulthood, mass spec)
- Tbc1d8-9 (TBC1 domain family member 8/9): (day 5 of adulthood, mass spec); (day 7 of adulthood, mass spec)
- CG42232: (day 7 of adulthood, mass spec); (day 5 of adulthood, mass spec)
- Rsph1: (day 7 of adulthood, mass spec); (day 5 of adulthood, mass spec)
- sav: (day 7 of adulthood, mass spec); (day 5 of adulthood, mass spec)
- futsch: (day 7 of adulthood, mass spec); (day 5 of adulthood, mass spec)
- schlank: (day 5 of adulthood, mass spec); (day 7 of adulthood, mass spec)
- CG31465: (day 5 of adulthood, mass spec); (day 7 of adulthood, mass spec)
- Cht6: (day 7 of adulthood, mass spec); (day 5 of adulthood, mass spec)
- Hn: (day 7 of adulthood, mass spec); (day 5 of adulthood, mass spec)
- CG7069 (uncharacterized protein): (day 5 of adulthood, mass spec); (day 7 of adulthood, mass spec)
- CG15080: (day 5 of adulthood, mass spec); (day 7 of adulthood, mass spec)
- CG43102: (day 5 of adulthood, mass spec); (day 7 of adulthood, mass spec)
- Orp8: (day 7 of adulthood, mass spec); (day 5 of adulthood, mass spec)
- Gp93: (day 7 of adulthood, mass spec); (day 5 of adulthood, mass spec)
- kug: (day 5 of adulthood, mass spec); (day 7 of adulthood, mass spec)
- Lar: (day 5 of adulthood, mass spec); (day 7 of adulthood, mass spec)
- DCTN1-p150: (day 5 of adulthood, mass spec); (day 7 of adulthood, mass spec)
- Strn-Mlck: (day 7 of adulthood, mass spec); (day 5 of adulthood, mass spec)
- cd: (day 5 of adulthood, mass spec); (day 7 of adulthood, mass spec)
- Ncoa6: (day 7 of adulthood, mass spec); (day 5 of adulthood, mass spec)
- CG34452 (uncharacterized protein): (day 5 of adulthood, mass spec); (day 7 of adulthood, mass spec)
- Fer3HCH: (day 5 of adulthood, mass spec); (day 7 of adulthood, mass spec)
- CG9624: (day 5 of adulthood, mass spec); (day 7 of adulthood, mass spec)
- CG30324: (day 5 of adulthood, mass spec); (day 7 of adulthood, mass spec)
- cdm: (day 7 of adulthood, mass spec); (day 5 of adulthood, mass spec)
- Vha100-1: (day 5 of adulthood, mass spec); (day 7 of adulthood, mass spec)
- BRWD3: (day 7 of adulthood, mass spec); (day 5 of adulthood, mass spec)
- Eip93F: (day 7 of adulthood, mass spec); (day 5 of adulthood, mass spec)
- salto: (day 7 of adulthood, mass spec); (day 5 of adulthood, mass spec)
- LRP1: (day 5 of adulthood, mass spec); (day 7 of adulthood, mass spec)
- Theg: (day 5 of adulthood, mass spec); (day 7 of adulthood, mass spec)
- AIF: (day 7 of adulthood, mass spec); (day 5 of adulthood, mass spec)
- Rhau: (day 7 of adulthood, mass spec); (day 5 of adulthood, mass spec)
- CG10252: (day 7 of adulthood, mass spec); (day 5 of adulthood, mass spec)
- CG3517: (day 5 of adulthood, mass spec); (day 7 of adulthood, mass spec)
- ND-13B: (day 5 of adulthood, mass spec); (day 7 of adulthood, mass spec)
- Lrch: (day 5 of adulthood, mass spec); (day 7 of adulthood, mass spec)

Structure: spermatozoon
A mature, haploid male gamete.
Identifier: FBbt:00004954
Synonyms: sperm
Parent terms: is a gamete; is a male germline cell; part of testis
